Organism: Homo sapiens
Source: DISEASES (Jensen lab), knowledge channel; confidence from 1 to 5

Genes annotated directly (1):
- ASAH1 (N-acylsphingosine amidohydrolase 1): confidence 5, MedlinePlus

Term: Farber lipogranulomatosis
A lipid storage disease that is characterized by abnormalities in swallowing, cognition, joint function, and central nervous system due to a deficiency in the enzyme ceramidase that results in sphingolipids deposition.
Identifier: DOID:0050464
Synonyms: AC deficiency; acid ceramidase deficiencies; acid ceramidase deficiency; ceramidase deficiencies; Ceramidase Deficiency; Farber's Disease
Parent terms: is a sphingolipidosis; is a lipid storage disease
